# protein targeting (GO:0006605)

Organism: Caenorhabditis elegans
Source: WormEnrichr library GO Biological Process AutoRIF
Set type: genes linked to the term through PubMed papers that mention both

Genes (34):
age-1, anmt-1, arl-8, brc-1, brd-1, ced-1, ced-2, ced-5, clk-1, cosa-1, daf-16, daf-2, daf-7, ddo-3, dli-1, dyn-1, eat-2, exl-1, fath-1, flcn-1, glo-3, hsp-16.2, lgg-2, lig-4, nprl-2,
rab-35, rab-5, rad-51, rme-4, skn-1, sod-3, syp-3, tbc-10, Y82E9BR.3
